# LY466195

Organism: Homo sapiens
Source: Probes & Drugs

Targets (4):
- GRIK1 (glutamate ionotropic receptor kainate type subunit 1): cellular pActivity 7.3
- GRIK2 (glutamate ionotropic receptor kainate type subunit 2): cellular pActivity 7.3
- GRIK3 (glutamate ionotropic receptor kainate type subunit 3): biochemical pActivity 5.05
- GRIK5 (glutamate ionotropic receptor kainate type subunit 5): cellular pActivity 5.05
